GO term: regulation of isotype switching to IgG isotypes
Species: Macaca mulatta
Database: Gene Ontology annotations
Description: Any process that modulates the frequency, rate or extent of isotype switching to IgG isotypes.
Identifier: GO:0048302
Synonyms: regulation of class switch recombination to IgG isotypes; regulation of class switching to IgG isotypes; regulation of isotype switch recombination to IgG isotypes
Parent terms: is a regulation of isotype switching
Regulates: regulates isotype switching to IgG isotypes
Child terms with annotated genes: positive regulation of isotype switching to IgG isotypes (4)
Aspect: biological process
Evidence codes: IEA electronic annotation

Genes annotated directly (1):
- SLC15A4 (solute carrier family 15 member 4): involved in, IEA

Further genes annotated to more specific terms (4):
- MLH1 (mutL homolog 1)
- PAXIP1 (PAX interacting protein 1)
- MSH2 (mutS homolog 2)
- PMS2 (PMS1 homolog 2, mismatch repair system component)
